Gene set: NUP100
Species: Saccharomyces cerevisiae
Database: YeastEnrichr library PPI Hubs BioGRID 2018
Set type: interaction partners of the named gene

Genes (69):
- TFC1 (transcription factor TFIIIC subunit TFC1)
- KAP123 (karyopherin KAP123)
- NUP85 (Nup85p)
- NUP188 (Nup188p)
- PSE1 (importin PSE1)
- KPNB1
- KAP120 (karyopherin KAP120)
- NUP159 (FG-nucleoporin NUP159)
- HMT1 (protein-arginine omega-N methyltransferase HMT1)
- TEL2 (Tel2p)
- NUP82 (linker nucleoporin NUP82)
- NUP42 (FG-nucleoporin NUP42)
- MDV1 (Mdv1p)
- NUP100 (FG-nucleoporin NUP100)
- SAM50 (SAM complex subunit SAM50)
- NUP84 (Nup84p)
- GLE1 (nucleoporin GLE1)
- CRM1 (exportin CRM1)
- MEX67 (Mex67p)
- HRP1 (Hrp1p)
- KAP104 (Kap104p)
- SEC24 (COPII subunit SEC24)
- NUP157 (Nup157p)
- BUD20 (Bud20p)
- NUP170 (Nup170p)
- CLB2 (B-type cyclin CLB2)
- NAM7 (ATP-dependent RNA helicase NAM7)
- TOM1 (E3 ubiquitin-protein ligase TOM1)
- PUF2 (Puf2p)
- MSN5 (karyopherin MSN5)
- NUP116 (FG-nucleoporin NUP116)
- AFG2 (AAA family ATPase AFG2)
- DHH1 (DExD/H-box ATP-dependent RNA helicase DHH1)
- NUP120 (Nup120p)
- NUP145 (nucleocytoplasmic transporter NUP145)
- MTR2 (Mtr2p)
- PAT1 (deadenylation-dependent mRNA-decapping factor PAT1)
- RPL2A (60S ribosomal protein uL2 RPL2A)
- NUP133 (Nup133p)
- POM152 (Pom152p)
- SRP1 (karyopherin alpha)
- HEK2 (Hek2p)
- RMT2 (protein-arginine N5-methyltransferase)
- TOF1 (Tof1p)
- SAC3 (Sac3p)
- SSB2 (Hsp70 family ATPase SSB2)
- CCR4 (CCR4-NOT core exoribonuclease subunit CCR4)
- NSP1 (FG-nucleoporin NSP1)
- MLP1 (Mlp1p)
- LSB3 (Lsb3p)
- ARX1 (putative hydrolase)
- RRP12 (mRNA-binding protein RRP12)
- NUP192 (Nup192p)
- ASM4 (FG-nucleoporin ASM4)
- NUP2 (nucleoporin NUP2)
- SMC2 (condensin subunit SMC2)
- KAP95 (karyopherin beta)
- NIC96 (linker nucleoporin NIC96)
- MPT5 (Mpt5p)
- RTP1 (Rtp1p)
- COX20 (Cox20p)
- PAB1 (polyadenylate-binding protein)
- SSC1 (Hsp70 family ATPase SSC1)
- SSA2 (Hsp70 family chaperone SSA2)
- ISW1 (chromatin-remodeling ATPase ISW1)
- LSM1 (Lsm1p)
- SXM1 (Sxm1p)
- NOG1 (putative GTPase NOG1)
- CLB3 (B-type cyclin CLB3)
